Organism: Rattus norvegicus
Source: Gene Ontology annotations
Aspect: molecular function
Evidence codes: EXP inferred from experiment; IEA electronic annotation; IMP mutant phenotype; ISO sequence orthology; ISS sequence or structural similarity

Genes annotated directly (5):
- Abcc10 (ATP binding cassette subfamily C member 10): enables, IEA; ISO
- Abcc2 (ATP binding cassette subfamily C member 2): enables, IMP PMID:10220572; EXP PMID:8662992; IEA; ISO
- LOC134480646 (multidrug resistance-associated protein 1-like): enables, IEA
- Ralbp1l1 (ralA binding protein 1 like 1): enables, IEA
- Ralbp1l3 (ralA binding protein 1 like 3): enables, IEA

Genes annotated directly: enables, IEA; ISS; ISO (5):
Abcc1, Abcc3, Abcc4, Abcc6, Ralbp1

GO term: ABC-type glutathione S-conjugate transporter activity
Catalysis of the reaction: an S-substituted glutathione(in) + ATP + H2O = an S-substituted glutathione(out) + ADP + phosphate + H+.
Identifier: GO:0015431
Synonyms: ATP-dependent glutathione S-conjugate export pump; GS-X pump; MRP1/GS-X pump
Parent terms: is a ABC-type transporter activity; is a sulfur compound transmembrane transporter activity
